OXOGLAUCINE
Homo sapiens, Harmonizome dataset DGIdb Drug Targets 2026

Link: https://dgidb.org/results?searchType=drug&searchTerms=OXOGLAUCINE
Set type: drug
Association: protein-drug associations by data aggregation and curation
Measurement: association by data aggregation

Genes (7):
TRPV5, CREBBP, FEN1, HPGD, BAZ2B, MAPT, CYP3A4
